Gene list: Advanced Sleep Phase Syndrome
Species: Homo sapiens
Database: Enrichr library DisGeNET
Set type: genes associated with a disease
Resource: https://www.disgenet.org

Genes (9):
- AANAT (aralkylamine N-acetyltransferase)
- BHLHE40 (basic helix-loop-helix family member e40)
- CLOCK (clock circadian regulator)
- CRY1 (cryptochrome circadian regulator 1)
- NFIL3 (nuclear factor, interleukin 3 regulated)
- PER2 (period circadian regulator 2)
- PER3 (period circadian regulator 3)
- PRNP (prion protein (Kanno blood group))
- RORC (RAR related orphan receptor C)
